PMC10319804-41467 2023 38747 MOESM10 ESM.xlsx-cARID1A KD Genes Down-Gene Name
Homo sapiens, Enrichr library Rummagene signatures

Study: PMC10319804
Set type: gene sets mined from supplementary tables of open-access papers
Resource: https://rummagene.com/

Labelled down (1951):
PAK2, FOXO1, LRATD1, PIP4P2, HDGF, CHRM3, ABCA5, ELF1, LEO1, RNF19A, RNF2, GPSM2, NSA2, KIF20A, EIF2S2, USP15, IKZF1, ACAP2, RELN, TCP1, ECT2, ZDHHC22, STXBP5, IFI44, TOX,
FAM163A, ELF4, L3MBTL4, FHL1, SLCO5A1, PBX1, SLC1A3, PRKCA, ZDBF2, PDHX, FNDC3A, CAMK2D, DDX21, PCDH10, CHML, SERF2, DLGAP1, NTRK3, COPS2, ESRRG, ZBTB41, CNOT9, GKAP1, HSPH1, HIPK3,
GNAQ, PRDM5, SLC44A1, SCN9A, MTSS1, AMN1, CCDC90B, TNIK, RAPGEF2, PPP2R2A, PAIP2, KLHL24, PALLD, PREX2, MRPL19, CAPZA2, SYT1, GNPTAB, CASP6, MTDH, DZIP3, AP3S2, UNC5D, DMTF1, MSANTD4,
SLC20A1, EIF3L, EIF4G2, DTD2, NME2, COX20, ERBIN, PARD3, NETO1, PPIL6, ZNF143, KPNB1, BOD1L2, PNPLA8, COQ5, TANC1, EID2, PPP1R21, ADGRA2, LMO3, TMEM64, NUDCD1, TMEM126A, STEAP3, ARHGAP19,
TSR1, DDX50, PSMA1, PTGES3, NUS1, GUCA1B, PNRC2, KAT2B, UNC80, MRPL50, RAN, B3GNT2, TBL1XR1, ST8SIA3, GABRB3, MYH10, NME1-NME2, GJA1, AMMECR1L, L3MBTL3, KLHL12, KIF5B, PAPSS2, ANLN, TFDP1,
PRKG2, GTF2H2, ZFHX4, WNT10B, ACTR3, SLC12A6, RICTOR, SLC19A3, NSUN2, ANP32E, CCDC88A, ANKIB1, IFRD1, ZFP36L2, RNF13, KDM1A, BNC1, RRN3, KRAS, DHFR2, TM9SF3, ZC3H15, EML1, SPG11, SFXN4,
NEDD4, DMD, RPL21, TMEM192, RAD50, HSDL2, CHMP2B, DHX32, USP6, KIF13A, OPA1, PPP1CC, ARL10, ERLIN2, HSPA9, TRIM2, DOC2B, KIAA0319L, AHR, HHIP, SLC39A1, MCC, SNX4, RB1, PHF21A,
RUMY3, DCAF13, TMEM168, DPH5, AEBP2, BCL2, PAK1IP1, SYT14, COMMD2, MDGA1, SLC25A15, COX15, GTF2A1, MRPL45, CCNY, JAM2, HLTF, ATPSCKMT, CCDC126, UMAD1, CDH8, NRG1, EXPH5, UBXN7, COL19A1,
NAV1, GLRB, RAB29, POU2F2, CPEB2, NRP1, ARID4A, NDUFS4, PTP4A2, ZBTB5, CEP85L, GNPNAT1, TRMT9B, TMED7-TICAM2, SCARB2, BAZ1B, MAPK6, PLD5, LCA5, EIF4G3, BTG3, DHX15, YOD1, GAB2, AIDA,
MFN1, GCLC, USP32, SESN3, BDNF, TOMM70, PPAT, SULT1C3, ANO5, IKZF5, VAT1, EFNB2, ALCAM, PTPN12, ELAVL2, THRB, SEMA5A, HOXD11, RARB, CCT8, RPS6KA3, NIPA2, MELK, SULT1C4, CLK1,
CC2D2A, UGT8, HIBADH, ZNF438, THOC1, AGO4, FRA10AC1, CD47, PPA1, LRRK2, SLC11A2, CTPS1, KIF27, TIMM9, DLGAP5, MAN2A1, WDR26, RASEF, LIPG, TRHDE, CMAS, SOX2, DACT1, AFF3, COMMD8,
FOXN3, PPP6R3, SQLE, ZNF354A, ZFP62, GOLIM4, TARDBP, TMCC1, PDE3B, FANCI, SHISA2, IARS2, NCBP2L, MOB4, GAD1, RAP2C, FSTL5, PPIE, MAPK8, SLAIN1, SPIN1, CNOT8, FERMT2, INTS8, ACSL1,
PROS1, TBK1, OGFRL1, VPS13A, GNA13, MRPS6, ALG6, FANCL, SLC24A2, DIPK2A, RIOX2, LPIN1, ANO3, CRB1, PTDSS1, GDPD1, VCF1, IFI44L, SPOCK3, DLC1, FAM13A, STON1-GTF2A1L, TEX15, MAML3, RABEP1,
COL6A6, SLK, PPM1B, JAG1, QRSL1, TSC22D2, SLC16A7, SPART, CNTN5, MCUR1, CD2AP, PARP8, CACNB4, AGFG1, LSMEM1, CDC123, SMAD9, GIN1, GPC4, SSR3, LHX4, TRPS1, MRPL47, ELMOD2, PLK2,
IAH1, RHOT1, ATF7IP, DLG1, ERBB4, ROCK1, TRIQK, GAREM2, GAB1, PAPSS1, FAABTP, MYOCD, UBE3D, LTBP1, SNX13, AK9, ACVR2A, VOPP1, UQCRFS1P1, THSD7A, LRIG3, CCDC80, SLITRK1, ALDH1L2, DCP1A,
MAPK10, CUTC, STEEP1, LIG4, RCN1, NAA16, PI4K2B, PID1, EIF1AY, DPY19L4, EIF2S1, ANK3, MTA3, ZDHHC21, LSM14A, MED12L, HSF2, ADCYAP1R1, TANK, RNF11, PFDN4, TAF1D, CCNK, DOCK10, MAOA,
SCAI, FAM133A, EPS15, GTF2H2C_2, TAF9B, PANK3, GPR137C, TCAIM, CCT6A, HOXD8, WDFY3, CHORDC1, ATXN10, AIMP1, NLGN1, PRIM1, ARPC3, RGMB, FGF5, SPOPL, DNAJC13, STAU2, TSPAN18, AMMECR1, VAV3,
DHX35, SNX2, CDC25B, MAK16, DYRK2, PTCD2, CGNL1, STARD13, NDRG3, TRIO, GABRA3, STK26, STX8, ADGRL2, ABRAXAS1, BBX, PRKD3, TENM3, PLXND1, EIF1, ZDHHC5, FAM78B, LPCAT2, CEP55, CLIP4,
OPRD1, PTGER3, UIMC1, CDH11, MSRB2, RNF217, WDR48, LAMC1, NCBP2, SMAD4, NAA15, DOCK11, TRAM1, H2AC21, CHL1, UGCG, QTMAN, PARPBP, ADGRB3, CEBPG, HCN1, USP34, ESF1, TXNL4A, NUP35,
CCDC169, YPEL5, NCOR1, TRMT10B, DPYD, TRDMT1, MARCKS, SIX1, MDH2, B3GNT5, DENND5A, ATP8A1, ADSL, LDLRAD4, PTPN9, TAFA2, ZHX1, SAMTOR, MBNL2, C5, NOPCHAP1, PGK1, OSGEPL1, NCK1, UQCC2,
BTN2A2, FRY, CDH10, SLC25A33, LGR4, PCNP, TRAPPC8, DPYSL3, CXXC4, PCCB, FRMD4B, FRRS1, DNHD1, NDUFS1, NEDD1, DIS3, TRPC3, CLASP2, DCP2, SLC7A2, BMPR1B, TRNAU1AP, EYA4, PIR, STT3B,
SNRPE, PDE3A, GABRA1, POU4F2, FZD8, GPBP1, EIF5A2, SRSF1, PDE10A, EXOSC8, GGH, RNF152, EBPL, VCAN, CNOT6, HPF1, PHIP, AHCYL1, SBNO1, HEG1, FBXO45, SYT16, FAT3, YY1, ZNF655,
MBOAT2, RHOQ, METAP1D, AKT3, KCNQ3, KLHL8, TBL1X, ANXA2P2, SET, CPSF2, RNF182, SLC30A9, ZNF22, ANAPC1, CELF2, TRAPPC3, TMPO, MBTPS2, CDV3, ECPAS, NDC1, RAF1, IWS1, BCKDHB, MDM4,
PRRG1, DNAJC24, TSLIG1, AASDHPPT, ZNF639, CACNG4, CLPX, WTAP, SEMA6A, TYW3, GGPS1, LPAR3, MARCHF1, KCNQ5, AHNAK, FGF10, INSIG2, C1GALT1, DNAJB6, SNAPC1, MAP3K20, ASNSD1, DENND1B, TMEM131, PAFAH1B1,
LYPLA1, HS3ST3A1, TCERG1, ANXA5, LPL, CAVIN4, TMED5, MEIS2, ABRAXAS2, ANXA2, PTPN13, ZMPSTE24, BTN2A1, PURG, KCNK2, ELP3, ARL6IP5, FSTL1, ITGAV, SNCAIP, NXPH2, ZCRB1, AKR1C2, EIF2A, PMP22,
MRGBP, SH3GLB1, TIPIN, MAP3K7, PROSER1, SEMA3C, SUZ12, MLF2, RAB31, EPHA5, PAQR5, SYPL1, PCDH11X, FAM149A, MGLL, PARM1, YES1, TMEM255A, SAV1, BTBD3, RGS17, CDKN1A, RBM20, RAB4A, NT5C3A,
ITGA6, ARGLU1, PHF10, NRG3, UBA6, TLCD4, CYB5R4, C1QBP, SCRN1, FAM171B, TGFBR2, UCHL5, FMN1, SIX4, PRDM6, PPP2R3C, LZIC, LRIG1, SRL, FBXL5, CACUL1, TMEFF1, GPR26, TMEM41B, TIAL1,
S1PR3, COQ3, SERTAD4, SLIT2, CENPH, SH3KBP1, USP46, UTP11, MAP1B, TMEM68, PPP3R1, PDHA1, SIM1, COL25A1, PLAGL2, RAB6C, JAZF1, TSHZ1, SNRNP40, MRPL1, ESD, MYLIP, NFIA, NPTX1, BMPR2,
SLC6A6, SLC35F1, HDAC9, RPS12, OARD1, SLC7A14, ITSN2, SLC17A5, ELK3, SLC25A40, E2F5, CD9, CDCA7L, NRSN1, CA12, CFAP97, SALL1, RPL7L1, ARAP2, FBXO30, CCDC47, PLPPR5, KCTD3, MZT1, CRACD,
MAGI3, MXI1, KLHL11, DEGS1, EGLN1, SGCB, RPS13, WDR43, KLHL23, TBCA, ATP2B1, MARK3, NMNAT3, CRLS1, PIK3CA, PTGR3, POLR3G, PEAK1, SYT2, SETSIP, AKR1C3, LCORL, RAC1, CYRIA, CSNK1G3,
ENOX1, SUMO1, RDH10, RTN4IP1, CLMN, AGPS, SUMF2, CRADD, ANGEL2, MRAP2, SP8, LSG1, SLITRK5, GLS, STAMBPL1, GAB4, PMPCB, UBE2Q2, SPRY1, SDC2, ITGB1, SLC71A1, EIF4B, ACTN2, CALU,
PPP4R2, PCNX1, PLPPR1, SCFD1, LARGE2, SPPL2A, THOC7, TUSC3, ABCD3, HNRNPA2B1, MRPS10, WDSUB1, VDAC3, UBA3, PRKCH, LIMA1, MRPL58, DUSP12, ABCD2, SLC6A15, BTBD1, ODF2L, OPN3, RNF130, TMEM167B,
RAP2A, PPM1E, SMIM15, DCAF10, PRDX3, PLSCR5, ANKRD6, NANP, ARL3, RERG, FLRT2, STAG2, RIDA, KIF2A, PUS7, ZFAND5, CDC27, YRDC, ARID5B, OCIAD1, TMEM269, VWA8, SLC4A7, SNX6, COX10,
NPM1, LHX8, TARS1, KYAT3, FGF11, CAP1, BATF3, DGKB, PKIA, KNSTRN, CARNMT1, ARHGAP20, PPP2R5C, PIGW, CRY1, NSG2, UBE2Q1, ATXN7L3B, BAG4, CCN3, BCL11B, SMIM30, USP25, PTPN14, AFF1,
PLD6, SYNE1, CALM2, DSEL, EEF1E1, P4HA1, ATG5, KLHDC2, PIK3AP1, TMEM263, DAAM2, PTBP3, TBPL1, KPNA1, RASSF8, TPBG, GPM6A, ZC3H11B, TVP23C-CDRT4, COL12A1, NDUFS2, FAT4, RFESD, NIPSNAP3B, RAB5IF,
ZNF618, CD302, GATM, SRP9, KCTD20, ZEB2, SDHAF4, CCDC85A, RAPGEF4, TCF7L1, CPT1B, CDC42SE2, UPF3A, MTX2, EIF4A2, PPEF1, TRMT10A, SLC25A3, STARD4, XKR7, NPY1R, PLAAT1, PRKG1, CSRNP3, SNTB1,
OTULIN, STOX1, FKBP4, NAF1, RAB11A, KBTBD11, GPN1, RGS20, RMND5A, PHLPP1, HECA, SCRG1, RYBP, PRXL2A, TBC1D4, NDUFA5, UBE2E1, PPP3CB, UTP20, MIX23, RRN3P2, RBPJ, PPP1R17, NRCAM, FEZ2,
TFDP2, PLEKHG1, POU4F1, ARL4A, ELP4, PCDH11Y, GRK3, BCL11A, TVP23C, USP9X, AZI2, MAP2, DCLK1, SLC27A2, ASPM, UBE3A, BZW2, NXPE3, WDR3, PRMT3, RPS27L, UBE2D3, WDR27, ARHGEF28, EIF3M,
SSPN, TMEM158, NACA, FCHO2, SORCS3, ZNF277, EIF2B5, IMPDH2, SLC5A3, PPP4R3A, USO1, AKR1C1, ABCE1, PHACTR2, ATRNL1, SNRNP27, CWC22, IVNS1ABP, PRKAR2B, RLF, GART, SURF1, SC5D, BNIP3, AMPH,
TAF1B, SWT1, AFDN, NGFR, BRIX1, AP1AR, TMEM59, CAB39L, FST, POLR2B, DDX18, ADCYAP1, HMX3, PLOD2, SNAPC3, COA7, LGALSL, FAM114A2, RBM6, SACS, HEXB, HADHA, TOMM20, ATP10D, PBX3,
TSHZ2, ACVR1C, APH1B, PCDH18, TAB2, TMX4, PDHB, KLHDC3, SLC25A12, DIMT1, USP40, SLC35E3, EMC2, CBX3, USP45, SMG1, HNRNPH3, ZNF664, TAS2R4, IFTAP, PWP1, SNX14, CD46, GRIN3A, OAZ2,
MTERF3, SLC18B1, CTBP2, SHLD2, ANKRD40, METTL4, SULF1, PTPRD, RAB6D, NT5DC3, CXADR, MAPRE1, UBE2V2, GRIP1, TOP2B, COPS7A, RPS15A, AK4, ARRDC4, MKKS, CCBE1, PAFAH1B2, TRIM67, SRGAP1, ELAPOR2,
RMP64, DNER, CACHD1, SFRP1, WDR36, PPIC, BAALC, SEMA3D, MRPS23, USP38, TCF12, ABCF1, EYA3, SLC1A2, GOT2, HAND2, ARL5B, RHOBTB3, TBC1D1, AFTPH, ZWILCH, GRIK2, MMS22L, ZC3H7A, TMTC2,
UBE2K, FAM204A, BAG2, FHIP2A, PRRX1, GNE, GNG2, TMEM69, VPS54, CRABP2, ARSJ, TCF4, DCLRE1A, KCTD9, TOMM7, HS6ST3, ROBO1, TMED3, RRM2B, SECISBP2, MIER1, CILK1, NIPSNAP1, IL12A, RWDD4,
RRAGC, ZNF397, LDHB, SYTL2, MFAP3L, DMXL1, RNF150, ARSK, SLITRK4, FAM89A, SYNPO2, WNT5A, ACSL3, MTPAP, MRRF, RASL10B, NARS2, WDFY2, P2RY1, DYNLT2B, ATP11C, MAD2L1, TMEM74, PPP6C, SULF2,
ENOX2, KCTD12, RDH14, DENND6A, ME1, CNOT7, MARF1, GEM, BCL6, TSNAX, DIPK1A, SELENOT, RCL1, NCAM2, VDAC1, ETV1, UBR1, HS3ST5, NRAS, GDNF, FSD1L, CAPRIN2, GPD2, EPB41L3, RAB5A,
SNUPN, ABRACL, PAXIP1, SGCD, NDUFAF4, SRI, TMEM123, RNF170, MAP4K5, EPB41L4A, SCYL3, PLSCR4, LEPROTL1, NKAP, TAF5, GRSF1, HACD1, NFYA, STON1, DESI2, ATR, LHFPL2, LEPR, CCDC167, AFF2,
DCAF6, LHFPL6, PPIA, DUSP16, DGKG, GOPC, DPH1, PTPRG, TENM2, TMX1, PTCHD1, NR3C1, GABPB1, NTAQ1, ARHGAP28, CRYBG3, MAP3K21, NPTN, TAF5L, SENP7, ELOVL2, PAK1, MFF, ENC1, PLAGL1,
HS3ST3B1, MORF4L1, SH3BP5, LATS1, NHSL3, BEND4, ATP2B4, TDG, DLD, TENM1, TGFBR3, MIB1, CDK6, HNRNPAB, DDR2, IARS1, CROT, C1S, TMEM65, PLCB4, FHIP1A, NAB1, NIPSNAP2, UBA2, CDC40,
METTL9, SNX16, AGO2, ZC3H6, HMGB1, DNM1L, LRRC8B, TRIM13, ADCY1, ATP5F1A, KLC2, MRPL48, HSD17B7, SMIM14, ZRANB1, CBX5, SMPDL3A, TOX3, ARHGAP24, FAM133B, HNRNPK, LIN7C, GNPAT, SLC2A13, RHOA,
PALMD, ATP5MC2, GET1, JPH1, ARHGAP32, PYURF, CAB39, TBL1Y, BOD1, ALDH5A1, TBCEL, CLCN3, FAM107B, IGF1R, GABRA5, DDHD2, ATG12, PTPRK, GPR12, IGF2BP2, TIAM2, CKS1B, NGLY1, UBE2E3, UTP18,
KIF16B, SLITRK3, GDF7, HDDC2, BCAT1, CD101, PRR16, CDC42BPA, CHD1, TIPRL, CHODL, ZBTB26, MIMS1, ALKBH8, ZFP90, IFNAR1, RNF125, TRA2A, ZSWIM7, METAP1, CTHRC1, DCUN1D4, FOCAD, GTF3A, VBP1,
GPR37, LNPEP, DSE, NBEA, CABLES1, CXCR4, TMEM209, RDH11, ZMYM1, EPS8, NAA20, WWC2, ATP5PO, PMS1, AMOT, PARL, TMED8, ANKS6, BPNT1, ENO3, HSPA14, LRRN1, TCP11L1, HNMT, ROR1,
ESR2, ATP11B, ZCCHC8, RAPGEF6, FBXO36, ENOPH1, GABRA2, MRPL35, IPO8, UBE2Z, AGTPBP1, GCFC2, BTN2A3P, METAP2, KLF6, ATP1A1, PTAR1, MTX3, REV1, SHOX2, PPP2R5A, RMDN1, TFDP3, CNST, CDS1,
COIL, PLS3, RAB6A, SAYSD1, NUP205, FOXJ3, GTF2H2C, AKAP10, LYRM1, GOLPH3, HSPA4L, VDAC2, ITPKB, SLC38A2, SLC35B3, DNAJA2, CETN3, PTPN3, SEH1L, NDNF, STX7, B3GALNT2, NUDCD2, FNDC3B, CPEB4,
EIF3E, CNTN4, LTA4H, MRPL42, BICRAL, SLC15A4, STX2, PDGFRA, LGI2, FAM76A, TRAF6, TSEN15, SERP1, NEK7, SAR1A, PGAP1, PIGF, EIF4E, NUP37, FAT1, RAB6B, SRR, CEP170, RAVER2, AK6,
DOCK7, TCEA1, GUCY1A1, RAB11FIP2, CUL3, ALPK2, NFIB, LRATD2, TIPARP, IGSF10, CCDC50, IQGAP2, RASGRF2, GAS2L3, CDHR3, SMARCAL1, G2E3, CEP44, LDHA, PSD3, EIF1B, PRKAA2, MAP3K1, CYRIB, GMEB1,
USPL1, BNIP3L, SESTD1, KLHDC10, CHSY1, ZNF521, NGF, YWHAZ, SLC39A14, NR2C2, TRPM7, TMTC1, COASY, NDRG4, NTPCR, HOXD10, CWC27, MDGA2, SMAP1, LIN28B, OSBPL1A, DPY19L1, CMIP, COMMD3-BMI1, BMI1,
NDUFV2, PRSS35, PRDX4, NLN, MYRIP, ITPR2, TMEM170B, ELAVL4, PNPT1, PITPNB, GNPDA2, NEGR1, NFKB1, LRP1B, AGL, STON2, RSBN1L, BNC2, PCDH19, COMMD6, BROX, CACYBP, XPO7, PAICS, TMOD3,
NRDC, ADGRL3, B3GLCT, SCAMP1, CHPT1, XPO4, BMP2K, BHLHE40, PPARA, RUMY4, AURKA, KLF12, EPHA4, SNCA, HMGN3, SUMO2, POLG2, CBFB, SNX5, FAM124A, ADAMTS19, PDCD4, VAPA, NME2P1, SLC19A2,
CDK14, HEATR1, RPL7, WASL, SEMA3A, HOXD13, NAA25, PDLIM3, SVEP1, LMBRD2, LRRC42, ORC2, CNBP, PGRMC2, ZCCHC4, MRPS15, RALYL, ATPAF1, DHFR, PEX13, SH3BGRL2, EBF2, SLC8A1, SH3D19, CAMK4,
ABCB1, ADPRM, LMBR1, DHX36, SOX9, DNAJA1, RUMY2, NDUFB5, SCML2, LARS2, RPS27A, ZCCHC2, CNR1, TNPO1, TLL1, DDAH1, MRPS18B, FOXN2, USP47, HERC4, KCNJ3, PPP2CA, SNX7, NEK3, LACTB,
LRCH2, RHOU, REST, CAST, PIK3CB, GPR180, RHOB, SNX18, FMR1, ME2, NDUFAF5, TMEM70, ZBTB44, TTBK2, CDC37L1, GNL3, LANCL3, HIVEP2, VEZT, UBE2D2, LONRF1, FBXW11, MMADHC, TMCC3, EIF3F,
ABI2, BNIP2, DYNLT3, YAP1, DNAJB4, CPVL, UHRF2, VIM, FGFBP3, EIF3J, MECOM, KHDRBS3, CPOX, UBE2G1, OTUD4, ACVR2B, CSNK1A1, CGGBP1, CFL2, PCDH7, RBMS3, RRAGA, PM20D2, MMS19, SLC39A10,
FXR1, DBF4, ZFP91, KIF23, RASA2, NPR3, NCKAP5, CHRM2, PTPRF, RSRC2, AMD1, OSBPL10, TBC1D15, BEND7, HSPD1, GUF1, SLTM, ADAMTS5, BICC1, MRPL24, NCKAP1, TTC8, GNB1, PDE1C, FAF2,
RETREG1, DAB1, RSL24D1, SUMO3, RAD17, TBCE, ABHD13, DEPDC1, ING1, DOCK4, BMAL2, CHEK2, TNFRSF11A, C2CD3, FAM131B, MSMO1, LGR5, EPHA6, CNRIP1, GPM6B, CHN1, ITGA4, H1-0, RSAD1, GTPBP10,
GRB14, MICU2, PICALM, RAB3IP, SDCBP, MSANTD3-TMEFF1, GALNT7, RAPGEF5, PLEKHA5, POLI, NSUN3, NUDT15, CAMKV, NSL1, MRPS27, UNC5C, PLS1, CCSER2, SNX25, FBXO9, PDS5A, TENT5A, ATM, TASOR, CLIC4,
GRIA2, GALNT5, ADAM17, HTATSF1, CDK18, ETFDH, KCMF1, SAP30, TRAM1L1, NET1, ITGB3BP, EBAG9, LBR, ATP1B3, MORF4L2, TSPAN12, RAB2A, RRP15, PDK1, TIMM17A, ALG8, SLC7A11, CPSF3, NTRK2, LDB2,
KIT, UQCRFS1, ERO1A, LIN7A, EML4, DRAM2, NR2F2, NUP54, MTAP, FAM171A1, YWHAH, LRRC1, TAFA4, ZNF280D, USP28, NRP2, TMEM200A, ZNF25, UTRN, WDR45B, PRR14L, PTPDC1, PPM1A, NARS1, PDGFC,
DOCK5, PRELID3B, CERS6, EIF3H, CRYZL1, IREB2, ADH5, MOXD1, TMEM117, NTAN1, STK39, SEMA6D, PSMA3, ARPIN, TUT4, FBXW8, THUMPD2, H2AZ1, VGLL3, NRXN1, ARHGAP31, ADAM23, SFT2D2, YARS1, AK4P3,
TAB3, SLC39A8, TNFAIP8, TTC33, KICS2, SETD5, CASP7, MLH3, TVP23B, UBE2R2, GLIS3, SENP6, HLF, HDAC2, ATG4C, SELENOF, RHEB, SSX2IP, OLFM1, EIF4A1, CPE, CSRP2, ELAVL1, TATDN1, PEX2,
CDC23, PALM2AKAP2, LHX9, AKR1C4, ZDHHC17, FUNDC2, KLF9, N4BP2L2, KDM7A, ASXL1, AHCTF1, RASGRP1, CRYZ, SLC36A4, PDLIM1, METTL8, STK17B, TMED7, MTUS1, CNN3, ZFYVE16, TEAD1, GUCY1B1, PCID2, ST8SIA4,
LRRC3B, ARL15, PAPOLA, RWDD2A, NIPSNAP3A, RNF14, EXTL2, CCNG1, UBE2E2, DPAGT1, USP24, PTCD3, NAA11, PTGFRN, SLAIN2, EIF1AX, SINHCAF, KIRREL1, TMEM106C, CDH7, CDK8, SAMD3, KDELR2, NELL1, RAB1A,
GPR161, HBP1, CA8, RASSF3, SGO2, NEDD4L, USP16, SUDS3, PLXDC2, SAR1B, KITLG, CCSAP, KIF26B, DCC, MLLT3, APPBP2, RPS23, CYCS, XPO1, RPS6KA6, PSMB6, MYO5B, METTL5, PPP4R3B, PSMA2,
SLC44A5, ZFPM2, PTP4A1, PRKCE, DARS1, RYR3, PRKAR1A, CCNG2, GUCY1A2, RUMY1, MGST1, CREB5, CORO2A, NSD1, ZC3H11A, DARS2, EID1, DMRTA1, ACTR6, MYB, TBC1D5, VLDLR, TMEM169, ZBED6, FN1,
S1PR1, WASHC4, TRAK1, SCO1, PRR3, SSB, WSB1, KLHL5, AKNAD1, NDUFAF2, CHRNA9, CIBAR1, PKNOX2, SVIP, SMARCA1, TMEM126B, AHI1, WAC, ATP1B1, GAR1, NEK6, EGFR, ACTR2, PPID, SERPINI1,
U2SURP, EMILIN2, NSRP1, MXRA7, SATB2, DIAPH2, GCLM, MAL2, USP6NL, GABRB2, APCDD1, ZC3H10, KLRG1, PDCD10, MPPED2, HMCN1, SCOC, ARCN1, EFR3A, DCX, SLC29A2, RFK, RPRD1A, ZBTB2, TTL,
PTCHD4, ZNF146, STX16, PAM, MPZL1, CBLB, SLC35A5, TTC21B, SH3RF2, SYT4, INSIG1, GNAI1, TAPT1, MRPL39, ST3GAL6, KCNH1, IL17RD, NUCKS1, USP1, ARHGEF12, MDH1, NHLH2, DDX3X, EIF4E2, ELP2,
GOLM2
